GO term: cellular response to tetrahydrofolate
Species: Homo sapiens
Database: Gene Ontology annotations
Description: Any process that results in a change in state or activity of a cell (in terms of movement, secretion, enzyme production, gene expression, etc.) as a result of a tetrahydrofolate stimulus.
Identifier: GO:1904482
Parent terms: is a cellular response to nitrogen compound; is a cellular response to oxygen-containing compound; is a response to tetrahydrofolate
Aspect: biological process
Evidence codes: IDA direct assay

Genes annotated directly (1):
- SHMT1 (serine hydroxymethyltransferase 1): involved in, IDA PMID:24698160
